Cystine
Homo sapiens, Harmonizome dataset CTD Gene-Chemical Interactions

Link: http://ctdbase.org/detail.go?type=chem&acc=D003553
Set type: chemical
Association: gene-chemical associations by manual literature curation
Measurement: association by literature curation

Genes (7):
- KYAT1 (kynurenine aminotransferase 1)
- MAPK1 (mitogen-activated protein kinase 1)
- MAPK3 (mitogen-activated protein kinase 3)
- SLC3A1 (solute carrier family 3 member 1)
- SLC3A2 (solute carrier family 3 member 2)
- SLC7A11 (solute carrier family 7 member 11)
- SLC7A9 (solute carrier family 7 member 9)
